Organism: Homo sapiens
Source: Enrichr library lncHUB lncRNA Co-Expression
Set type: genes whose expression correlates most with the named gene across public RNA-seq samples
Resource: https://amp.pharm.mssm.edu/lnchub/

Genes (100):
A1BG ABCG5 ACOT12 ACSM5 ADH4 ADH6 AFM AGXT AKR1C4 AMBP AMDHD1 ANG ANGPTL3 APCS APOA5 APOC1 APOC3 APOC4 APOF APOH ARG1 ASGR1 ASPDH C17orf100 C4BPB
C6 C8A C8B C8G C9 CA5A CCL16 CFHR1 CFHR2 CFHR3 CFHR4 CPB2 CPN2 CYP4A22 CYP8B1 DHODH F11 F12 F2 F9 FETUB FGB FGL1 FTCD FUOM
GAMT GCKR GLYCTK GYS2 HAAO HAO1 HMGCL HP HPR HPX IL27 ITIH1 ITIH4 KLKB1 LEAP2 LPA LRG1 MASP2 MAT1A MST1 NR1I3 ORM2 OTC PFKFB1 PIPOX
PLG PLGLB1 PLGLB2 PON1 PROC PROZ PXMP2 RDH16 RGPD2 RIDA SAA2-SAA4 SAA4 SARDH SERPINA10 SERPINA11 SERPINA4 SLC10A1 SLC13A5 SLC22A1 SLC25A47 SLC27A5 TFR2 THPO TTC36 UGT2B10

Gene set: LINC01702
